Organism: Gallus gallus
Source: Gene Ontology annotations
Aspect: biological process
Evidence codes: IEA electronic annotation

Genes annotated directly: involved in, IEA (6):
PDZD8, LRRC8A, MAPK13, KCNMA1, ATF2, PLK3

Further genes annotated to more specific terms (15):
AQP1, AQP5, ATP1A1, CAPN3, LRRC8D, MYLK, NLK, RCSD1, SLC12A5, SLC4A11, STK39, TRPV3, TRPV4, WNK1, YBX3

GO term: response to osmotic stress
Any process that results in a change in state or activity of a cell or an organism (in terms of movement, secretion, enzyme production, gene expression, etc.) as a result of a stimulus indicating an increase or decrease in the concentration of solutes outside the organism or cell.
Identifier: GO:0006970
Synonyms: osmotic response; osmotic stress response
Parent terms: is a response to stress; is a response to abiotic stimulus
Child terms with annotated genes: hypotonic response (5); hyperosmotic response (5); response to salt stress (3); cellular response to osmotic stress (14)
